Gene class: Glycogen metabolism
Species: Homo sapiens
Database: Human Protein Atlas

Genes (25):
GSK3A, AKT2, STBD1, PPP1CA, PHKA1, EPM2A, PPP1R2, AKT1, PPP1CB, PPP1R3C, PHKG2, PPP1R3A, PYGB, PPP1R3B, PHKB, PPP1R3D, PYGL, PPP1R3E, PPP1CC, GSK3B, PPP1R1A, PYGM, PHKG1, PHKA2, PPP1R2B
